Organism: Canis lupus familiaris
Source: Gene Ontology annotations
Aspect: biological process
Evidence codes: ISS sequence or structural similarity

Genes annotated directly (1):
- PDGFB (platelet derived growth factor subunit B): involved in, ISS

GO term: peptidyl-tyrosine phosphorylation
The phosphorylation of peptidyl-tyrosine to form peptidyl-O4'-phospho-L-tyrosine.
Identifier: GO:0018108
Parent terms: is a protein phosphorylation
